2nd axillary sclerite
Drosophila melanogaster, FlyBase phenotype annotations (phenotypic class, or the anatomical structure affected)

A small, irregularly shaped sclerite of the wing hinge, located immediately distal to the 1st axillary sclerite (FBbt:00004738) with which it articulates.

Identifier: FBbt:00004739
Synonyms: pterale II
Parent terms: is a axillary sclerite

Genes whose perturbation gives this phenotype (1):
- sgg (shaggy): sgg<32> (somatic clone)
